Set: Abnormal Muscle Development MP:0000733
Species: Mus musculus
Database: Enrichr library MGI Mammalian Phenotype Level 4 2024
Set type: genes associated with a phenotype
Resource: http://www.informatics.jax.org/

Genes (23):
Acta1, Cacna1s, Cav3, Cert1, Col6a1, Dmd, Dock1, Dusp1, Epc1, Fxr1, Lmna, Meg3, Meox2, Met, Mgat2, Mymk, Myod1, Myog, Pax3, Ryr1, Taf7l, Twist1, Wnt10b
